# T cell extravasation (GO:0072683)

Organism: Rattus norvegicus
Source: miEAA, GO Annotations indirect mature

microRNAs (1):
- rno-miR-221-5p
